# Tbr1 (T-box brain transcription factor 1)

Organism: Mus musculus
Source: TFLink, small-scale evidence

Targets (1):
- Auts2 (autism susceptibility candidate 2): chromatin immunoprecipitation assay, inferred by curator [GTRD, TRRUST]; PMID 20615956, 29087512, 27924024
